GO term: hypoxanthine salvage
Species: Bos taurus
Database: Gene Ontology annotations
Description: Any process that generates hypoxanthine, 6-hydroxy purine, from derivatives of it without de novo synthesis.
Identifier: GO:0043103
Parent terms: is a purine nucleobase salvage; is a hypoxanthine biosynthetic process
Aspect: biological process
Evidence codes: IBA biological aspect of ancestor; ISS sequence or structural similarity

Genes annotated directly (2):
- ADA (adenosine deaminase): involved in, IBA
- HPRT1 (hypoxanthine phosphoribosyltransferase 1): involved in, ISS
